# Platelet storage pool deficiency

Organism: Homo sapiens
Source: Enrichr library Rare Diseases GeneRIF ARCHS4 Predictions
Set type: genes associated with a disease
Resource: https://www.ncbi.nlm.nih.gov/gene/about-generif

Genes (200):
TYRP1, SLC16A6, SLFN14, DOK1, GRAP2, NCBP2L, TRIM40, RP11-578F21.9, PRKCD, RGS10, RHOG, FERMT3, MPP1, GRN, SLC45A2, H2AC6, ARPC5, CMTM5, MAN2B1, RP11-1180F24.1, PIP4K2A, SPX, CTD-3214H19.16, BTK, RP11-142C4.5,
ATP6V0E1, WHAMMP2, XXBAC-BPG32J3.20, SCGB1C2, FTL, GPX1, GP6, SCGB1C1, P2RX1, MLANA, CAVIN2, FCER1G, YIF1B, TANGO2, CETP, CTSA, NINJ1, MINDY1, LYN, FMN1, DDX11L9, CCND3, ORAI1, PF4V1, KIF28P,
CNPY3, DDX11L10, E2F6P4, TPP1, STX11, GYPC, TRPM1, GP1BA, TRPV2, TMBIM1, LEPROT, SELP, GSTO1, MITF, LIMS3, AP5B1, RUFY1, CD226, ARPC1B, CLEC1B, TSPO, XK, HPS1, CLCN7, DDX11L2,
TBXAS1, STAT5A, MAP2K3, DDX11L1, SNAP23, SLC10A3, CD68, UBE2F, PPBPP2, EMP3, GP9, WIPF1, PTGS1, RSU1, STK40, CXCR2P1, AKAP19, GFI1B, AQP10, PPBP, NFE2, CFAP161, TUBB1, MAX, PSTPIP2,
TMEM140, SMIM5, BEND2, TNFRSF14, GGTA1P, LAMTOR1, TGFB1, CAPG, LGALS12, TREML1, AIF1, CHST11, NCOA4, PTPN18, RAB37, ZNF185, HMG20B, TSPAN33, CD63, IFI30, TMEM91, PMEL, OSCAR, RGS18, PADI4,
STOM, PTCRA, PLEK, MFSD1, PLEKHO2, CABP5, SMOX, NT5C3A, FAXDC2, NPL, HACD4, TMEM40, ARPC4, LY6G6F, ASAH1, OAZ1, TAL1, SERPINB1, MARCHF2, SKAP2, SYK, SIGLEC9, CREG1, UBXN11, TYR,
LAPTM5, RAB32, MOB3C, DAB2, SLA2, NCKAP1L, ANXA5, PHACTR1, NAT8B, GLA, GSTA6P, HBQ1, OCA2, LIMS1, ELOVL7, SMIM3, TLR5, PF4, GMPR, EMC3, TRAPPC1, SLC15A3, GPR143, ACRBP, GPSM3,
PILRA, ITGA2B, ITGB3, EMILIN2, CD84, P2RY12, ALOX12, LYL1, SLC24A5, FTH1, TAGLN2, STXBP2, BLVRB, SQOR, MAP3K7CL, ILK, EXOC3, CARD19, TREML3P, DAPP1, SH3BGRL3, PTP4A2P2, TALDO1, MPIG6B, LGALS9
